# Prelimbic area, layer 5

Organism: Mus musculus
Source: Enrichr library Allen Brain Atlas
Set type: genes expressed above or below the brain average in a brain structure
Resource: http://www.brain-map.org/

Up-regulated or higher (301):
Morn4, Dpys, Mpzl3, Rab26, Tmem121, Psmc2, Setdb1, Nudt18, Tcof1, Atl1, Ptprh, Bmp3, Epcam, Wnt7a, Ccl17, Susd5, Brd1, Plekha3, Ffar3, Cdh10, Tra2b, Mbip, Ubap2, Smpd1, Smg1,
Aqp8, Gnai1, Tmem240, Tpd52, Col12a1, Asb7, C14ORF80, Creg2, Tmem175, Ywhab, Ncor1, Lman1l, Slc26a3, Ephb6, Actr8, Tarbp2, Hcfc2, Map3k10, Ccnj, Pak1ip1, Tbx2, Bltp3b, Herc4, Lgals12, Tcf3,
Plekhm3, Man2b2, Myl4, Vps29, Ipo5, Cort, Ostm1, Bmp2, Nudt16, Shisa5, C19ORF57, Dennd1a, Taf4, Gtpbp4, Ulk3, Rbm45, Abhd14a, Bpnt1, Slc37a3, Ophn1, Raph1, Rnf24, Palm3, Tysnd1, Kdm3b,
Ly6g6c, Aimp1, Nsd3, Nacc1, Utp15, C1d, Chd1l, Pmepa1, Morn1, Xrra1, Tjp1, Fbxl2, Meis3, Uxt, Cotl1, Psma1, Sec61a2, Heg1, Psmb6, Dicer1, Cdh11, Syk, Aipl1, Arvcf, Dedd,
Slc7a1, Cpa4, Aip, Yy1, Slc1a4, Hivep1, Evi5, Zmat2, Chka, Nos3, Rer1, Ikzf3, Vmp1, Ndufa2, Mars2, Cpsf1, Clec1a, Lamc1, Kctd20, Bbs1, Spaca4, Slc30a10, Btrc, Doc2a, Xpc,
Wipi2, Tox, Wwox, Syf2, Stk40, Slc49a4, Naa25, Fer, Psmd1, Trak2, Dsg3, Cdyl2, Tbc1d24, Adam10, Kremen1, Gins1, Tfr2, Spock1, Pcid2, Ndufc2, Cdk2, Pak4, Frmpd4, Ltk, Rack1,
Tmem64, Nt5c, Tmem63c, Sag, Surf4, Ensa, Papss1, C17ORF74, Prmt1, Adgrf1, Cdk5rap1, Cog3, Ogfod2, Kat2a, Pfdn4, Kansl2, Arfip2, Mrm2, Vps4b, Dgcr8, Smndc1, Igsf21, Prpf18, Bank1, Trim21,
Ppm1k, Usp37, Rgs11, Cdk2ap2, Chst7, Tmem94, Golm2, Armc1, Agbl3, Snapc1, Gtf2h3, Elp1, Pum1, Mettl3, Zmynd15, Ppt1, Chsy3, Ccdc159, Klhl21, Dnajc13, Mcph1, St6gal2, Dmac2l, Crkl, Pacs1,
Grm3, Nipsnap2, Ctnna2, Cdk13, Imp4, Cnga4, Mtx2, Vapa, Lmln, ZNF839, Sdk2, Prom2, Med11, C19ORF68, Pard6b, Tulp3, Mbd3l1, Foxj2, Eipr1, Igdcc3, C3ORF17, C9ORF41, Pmpca, Cradd, Xpnpep1,
Dntt, Usp47, Or10w1, Svop, Decr2, Mphosph10, LOC102288414, Tbk1, Atxn7l3b, Man1b1, Sgms1, Afg2a, Casc3, Serpina12, Tbc1d14, Nfatc2ip, Slc43a3, Usp14, Dyrk1a, Il1rn, Pef1, Lama4, Fam117b, Neo1, Prkn,
Aco1, Far1, Rbm18, Scn10a, Rtl6, Klhl10, ZNF292, Sec24c, Hspa13, Capn5, Tubgcp2, Gfra2, Fzd6, Nt5dc1, Wnt7b, Zfr, C17ORF75, Il11ra1, Cnrip1, Sec61b, Ly9, Sft2d1, Ptp4a3, Stc1, Gata1,
Shc2, Zmym2, Nup98, Ube4a, B3galt1, Bak1, Arid3b, Vhl, Mbd2, Rnf186, Slc35b4, Wipf2, Taf15, Snx10, Hip1r, Higd1c, Dip2b, Fubp3, Abca13, Snai3, Slc35f5, Obi1, Pthlh, Med19, Cxadr,
Nedd9

Down-regulated or lower (300):
Cachd1, Or10c1, Clic6, Zfp667, Gckr, Mex3a, Iqcg, Rps24, Cldn8, Mc1r, Aldoc, Gfi1b, Enpp1, Cenpq, KIAA0020, Slc17a6, Nectin4, Slc6a9, Ece2, Unc119, St8sia6, Ltbp3, Ccdc137, Ldlr, Dbi,
Ints9, Adcy4, Tmigd1, Parp16, Krt25, Mtrr, Lim2, Itgb4, Cdc45, Aspa, Greb1, Epha1, Arhgap22, Crot, Foxd3, Tgif1, Tmprss6, Spint1, Rnase6, MGC50722, Tmem38b, Atp5pf, Hps6, Cdkn2d, Gcnt3,
Abhd3, Commd5, F2r, Ephx3, Igf2bp2, Pdc, Grb10, Elof1, Slc28a2, Rhod, Orai1, Tbrg4, Tssk2, Fam178b, Igf2bp1, Dcxr, C14ORF37, Dok7, Carhsp1, Bmp15, Nudt1, Gltp, Fkbp14, Tmem126b, Tmt1b,
Eml6, C5ar1, Sigmar1, Dlk1, Wnt1, Olfml1, Ptgds, Bcl2l12, Hc, Vwa1, Fxyd1, Slc29a1, Frrs1, Gphn, Ptprcap, Ptgir, Hlcs, Satl1, Klhl1, Tmem204, Wnt10b, Fshb, Arhgap24, Tfap4, Glis3,
Ssr3, Tspan9, Hmg20b, Slco4a1, Guca2b, Bcam, Hemk1, Ttc12, Acyp2, Ppox, Siah3, Sned1, Cyp26b1, Dpf2, Isoc1, Ciao1, Pglyrp1, Raf1, Fbln5, Rab30, Btn1a1, Tns1, Smtn, Rgs3, Chdh,
Slc34a2, Castor1, Med31, Clec4n, Gabrg1, Stmn4, Agmat, Bpifb2, Cox10, Ttc39a, Ephb4, Ldoc1, Fbxo5, Polr3e, Slc22a5, Pcdha7, G3bp1, Tex101, Sgpp2, Usp54, Sfxn4, Asah2, Aga, Mtss1, Dennd1b,
Ccdc78, Ampd2, Vdr, Vwa5b1, Ttll3, Pla2g7, Exosc3, Snrnp25, Fsd2, Kmt5c, Rab27a, Dcdc5, Me2, Eif2b2, Elovl5, Catsperb, Bambi, Rcan3, Il17rb, Apeh, Cat, Nlrp5, Gpr84, Ush1c, Birc7,
Pcdh9, Adamtsl4, Tnni1, Slc4a2, Sparc, SERHL2, Gpr142, Inpp4b, Arfip1, Rwdd4a, Chchd5, P2ry1, Sdsl, Dscam, C7ORF34, Mepe, Lmo2, Atp11c, Prlr, Phactr2, Adm, Adipor2, Cox6b2, Ndst4, Dpy19l4,
Cyp2s1, Nxph4, Prrx2, Lrrc32, Sirt3, Zfp423, Cyp1a2, Tanc1, Kank4, Naaa, Prmt7, Dtx3l, Osmr, Carns1, Slc4a4, Gpld1, Ttc34, Lamb2, Nipsnap3a, Frg1, Klrd1, Hspb8, Gins4, Slc27a2, Mki67,
Foxr2, Ift52, Orc3, Prelp, Dlx5, Mcf2, Il6st, Rnf185, Blmh, Rcbtb2, Ccdc127, Ttyh2, Pomc, Mmp28, Msto1, Pard3, Atp13a4, Tacr3, Lama1, Atp1b2, C11ORF53, Papln, Card9, Tmem125, Naga,
Rspo3, Nit2, G6pc2, Zdhhc20, Engase, Ano7, Cdh23, Calml4, Pou2af1, Map3k6, Gatm, Tmem80, Retn, Znhit6, Faf1, Btd, Prr5l, Glp1r, Pde3a, Ube2r2, Rab9b, Wfdc1, Selenop, Fbln1, Zg16,
Slc2a5, Fnta, Rec8, Tbc1d2b, Rbms3, Igf2bp3, Ublcp1, Peg10, Csrp1, Reep4, Stard10, Morn3, Ltb4r1, Gucy2f, Rbpms2, Zfp521, Nfkbie, Rabl2, Vwf, Plce1, Has3, Cfd, Gjc3, Hmgcs2, Or52h1
